caudal commissure
Danio rerio, Alliance of Genome Resources curated wild-type expression

Diencephalic tract which is located in the vicinity of the dorsal diencephalon and mesencephalon and connects the pretectal nuclei. From Neuroanatomy of the Zebrafish Brain.

Identifier: ZFA:0000320
Synonyms: posterior commissure
Parent terms: is a diencephalic white matter; part of synencephalon
Child terms with annotated genes: tract of the caudal commissure (3)
Aspect: zebrafish anatomy

Genes expressed here (8):
- tanc2a (tetratricopeptide repeat, ankyrin repeat and coiled-coil containing 2a): (Pharyngula:Prim-15, RNA in situ) PMID:36534563
- ncam1a (neural cell adhesion molecule 1a): (Pharyngula:Prim-25, immunohistochemistry) PMID:21890892
- kiss2 (kisspeptin 2): (Adult, immunohistochemistry) PMID:32470472
- ncam2b (neural cell adhesion molecule 2b): (Hatching:Pec-fin, immunohistochemistry) PMID:25490391
- kita (KIT proto-oncogene, receptor tyrosine kinase a): (Hatching:Pec-fin, immunohistochemistry) PMID:25490391
- mbpa (myelin basic protein a): (Larval:Day 5, immunohistochemistry) PMID:27890673
- kiss1ra (KISS1 receptor a): (Adult, immunohistochemistry) PMID:31471710
- lrrc3b (leucine rich repeat containing 3B): (Hatching:Pec-fin, immunohistochemistry) PMID:25490391

Further genes annotated to more specific terms (3):
celsr1b, celsr3, ucn1
